# Growth delay due to insulin-like growth factor type 1 deficiency ORPHA:73272

Organism: Homo sapiens
Source: Enrichr library Orphanet Augmented 2021
Set type: genes associated with a disease
Resource: http://www.orphadata.org/

Genes (101):
A2M ABCA6 ABCA8 ABCA9 ABCC9 ABI3BP ACACB ACSM5 ADAMTSL3 ADGRF5 ADH1B ADIPOQ ADRA1A ANGPT2 ANGPTL1 APLNR AQP7 ARHGEF15 ASPA ASPN AVPR1A BHMT2 C1QA C1QB C1QC
C1QTNF7 C1S C2 C6 C7 CALCRL CCL14 CCL21 CD163 CD209 CD34 CDH5 CFH CFI CLEC14A COL15A1 COL6A6 COLEC12 CPED1 CXCL14 CYP3A5 DCN DIPK2B DMD DPT
ECM2 ELN EMCN FGD5 FHL5 FMO2 FMO3 FMOD FOLR2 GGT5 GHR GPR34 IGF1 IL33 INMT ITGA8 ITIH5 LYVE1 MGP MRC1 MROH7 MS4A4A MS4A6A MSR1 MYH11
NAALADL2 NOTCH4 NUPR1 OGN OLFML1 OMD PALMD PCK1 PLN PODN PPARA PRELP RAMP3 RNASE1 SCN7A SELENOP SERPINF1 SFRP4 SHE SLCO2B1 SPARCL1 SYNPO2 TMT1A VSIG4 VSTM4
ZBTB20
